Organism: Homo sapiens
Source: Harmonizome dataset DGIdb Drug Targets 2026
Set type: drug
Association: protein-drug associations by data aggregation and curation
Measurement: association by data aggregation

Genes (20):
- FFAR1 (free fatty acid receptor 1)
- FFAR4 (free fatty acid receptor 4)
- ATG4B (autophagy related 4B cysteine peptidase)
- TDP1 (tyrosyl-DNA phosphodiesterase 1)
- ALOX15B (arachidonate 15-lipoxygenase type B)
- GLS (glutaminase)
- WRN (WRN RecQ like helicase)
- KAT2A (lysine acetyltransferase 2A)
- ALOX15 (arachidonate 15-lipoxygenase)
- POLH (DNA polymerase eta)
- RECQL (RecQ like helicase)
- POLI (DNA polymerase iota)
- POLK (DNA polymerase kappa)
- ALDH1A1 (aldehyde dehydrogenase 1 family member A1)
- HSD17B10 (hydroxysteroid 17-beta dehydrogenase 10)
- MAPT (microtubule associated protein tau)
- VDR (vitamin D receptor)
- NFE2L2 (NFE2 like bZIP transcription factor 2)
- EHMT2 (euchromatic histone lysine methyltransferase 2)
- CYP3A4 (cytochrome P450 family 3 subfamily A member 4)

Gene set: LINOLENIC ACID
Any of two trienoic essential fatty acids; a nutrient essential to the formation of prostaglandins. Also used in making paints and synthetic resins. (Chemical Entities of Biological Interest Ontology, CHEBI_25048)
Link: https://dgidb.org/results?searchType=drug&searchTerms=LINOLENIC ACID
